branching morphogenesis of an epithelial tube (GO:0048754)
Danio rerio, FishEnrichr library GO Biological Process 2018

Set type: genes annotated to a Gene Ontology biological process

Genes (19):
dll4 gdnfa hs6st2 igfbp7 lef1 nrarpa nrarpb ntn1a plekhh1 plxnd1 sars1 sema3ab spns2 tars1 tcf21 tnnt2a unc5b vegfaa vegfc
